Disease: Duane-radial ray syndrome
Species: Mus musculus
Database: Alliance of Genome Resources disease annotations
Description: A syndrome characterized by upper limb anomalies, ocular anomalies, and, in some cases, renal anomalies and that has material basis in heterozygous mutation in the SALL4 gene on chromosome 20q13.
Identifier: DOID:0060747
Synonyms: acro-renal-ocular syndrome; acrorenocular syndrome; DRRS; DR syndrome; Duane anomaly with radial abnormalities and deafness; Duane anomaly with radial ray abnormalities and deafness
Parent terms: is a autosomal dominant disease; is a syndrome; is a Eye Abnormalities
Evidence codes: IEA electronic annotation; TAS traceable author statement

Associated genes (1):
- Sall4 (spalt like transcription factor 4): implicated, TAS (Sall4<Gt(XE027)Byg>) PMID:16380715; TAS (Sall4<tm1Ryn>) PMID:16790473; TAS (Sall4<tm1Brd>) PMID:17216607 | implicated via orthology, IEA based on SALL4 (Hsa)
